Organism: Mus musculus
Source: Alliance of Genome Resources curated wild-type expression
Aspect: anatomical structure

Genes expressed here (101):
- Abcc6 (ATP-binding cassette, sub-family C member 6): (TS27, RNA in situ) PMID:15900406; (TS27, immunohistochemistry) PMID:15900406
- Ace2 (angiotensin converting enzyme 2): (TS26, immunohistochemistry) PMID:22289845; (TS24, immunohistochemistry) PMID:22289845
- Adamtsl5 (ADAMTS-like 5): (TS24, immunohistochemistry) PMID:23010571
- Adm (adrenomedullin): (TS22, immunohistochemistry) PMID:9724050; (TS20, immunohistochemistry) PMID:9724050; 1 more
- Aldh1a1 (aldehyde dehydrogenase family 1, subfamily A1): (TS22, RNA in situ) PMID:11744377; (TS20, RNA in situ) PMID:11744377
- Ano1 (anoctamin 1, calcium activated chloride channel): (TS19, RNA in situ) PMID:18585372; (TS20, RNA in situ) PMID:18585372
- Arf6 (ARF GTPase 6): (TS28, RNA in situ) PMID:21069828; (TS27, RNA in situ) PMID:21069828
- Ascl1 (achaete-scute family bHLH transcription factor 1): (TS22, RNA in situ) PMID:31631837
- Atoh8 (atonal bHLH transcription factor 8): (TS22, knock-in reporter) PMID:25578518
- B3galt2 (UDP-Gal:betaGlcNAc beta 1,3-galactosyltransferase, polypeptide 2): (TS28, knock-in reporter)
- Birc5 (baculoviral IAP repeat-containing 5): (TS22, immunohistochemistry) PMID:9990045
- Bpifa1 (BPI fold containing family A, member 1): (TS28, RNA in situ) PMID:10224143
- Ccn5 (cellular communication network factor 5): (TS24, immunohistochemistry) PMID:18481203; (TS22, immunohistochemistry) PMID:18481203
- Cd59a (CD59a antigen): (TS28, immunohistochemistry) PMID:11471050
- Cd59b (CD59b antigen): (TS28, immunohistochemistry) PMID:11471050
- Cdh1 (cadherin 1): (TS22, RNA in situ) PMID:23088431
- Cep164 (centrosomal protein 164): (TS28, knock-in reporter) PMID:31990917
- Cldn18 (claudin 18): (TS21, immunohistochemistry) PMID:11585919
- Col11a1 (collagen, type XI, alpha 1): (TS24, immunohistochemistry) PMID:11246003
- Col2a1 (collagen, type II, alpha 1): (TS20, RNA in situ) PMID:9119111
- Dab2ip (disabled 2 interacting protein): (TS28, immunohistochemistry) PMID:19033661
- Ecscr (endothelial cell surface expressed chemotaxis and apoptosis regulator): (TS28, immunohistochemistry) PMID:19416853
- Epas1 (endothelial PAS domain protein 1): (TS28, RNA in situ) PMID:9178256
- Ephb4 (Eph receptor B4): (TS24, RNA in situ) PMID:7478528
- Fbn2 (fibrillin 2): (TS21, RNA in situ) PMID:7744963
- Fgf9 (fibroblast growth factor 9): (TS17, RNA in situ) PMID:10474167
- Fgfbp1 (fibroblast growth factor binding protein 1): (TS24, immunohistochemistry) PMID:11819092
- Fgfr2 (fibroblast growth factor receptor 2): (TS19, RNA in situ) PMID:10518547
- Fgfr3 (fibroblast growth factor receptor 3): (TS26, RNA in situ) PMID:9032024
- Fosl2 (fos-like antigen 2): (TS24, immunohistochemistry) PMID:7700631
- Foxa1 (forkhead box A1): (TS26, RNA in situ) PMID:17220277
- Foxj1 (forkhead box J1): (TS26, RNA in situ) PMID:7753791; (TS28, RNA in situ) PMID:7753791; 4 more
- Fut4 (fucosyltransferase 4): (TS19, immunohistochemistry) PMID:9615392; (TS25, immunohistochemistry) PMID:9615392; 2 more
- Gata6 (GATA binding protein 6): (TS20, RNA in situ) PMID:9119112
- Gpx2 (glutathione peroxidase 2): (TS24, RNA in situ) PMID:21323725; (TS26, RNA in situ) PMID:21323725; 4 more
- Gpx3 (glutathione peroxidase 3): (TS23, immunohistochemistry) PMID:21948268; (TS23, RNA in situ) PMID:21948268; 12 more
- Gtf2ird1 (general transcription factor II I repeat domain-containing 1): (TS27, immunohistochemistry) PMID:12971990; (TS28, immunohistochemistry) PMID:12971990
- Hmga1 (high mobility group AT-hook 1): (TS25, RNA in situ) PMID:8957086
- Hmgb1 (high mobility group box 1): (TS24, immunohistochemistry) PMID:19679874
- Hnrnph1 (heterogeneous nuclear ribonucleoprotein H1): (TS28, immunohistochemistry) PMID:11404082
- Hsp90b1 (heat shock protein 90, beta (Grp94), member 1): (TS21, immunohistochemistry) PMID:9363855; (TS19, immunohistochemistry) PMID:9363855
- Ift38 (intraflagellar transport 38): (TS28, knock-in reporter) PMID:23742838
- Igsf8 (immunoglobulin superfamily, member 8): (TS19, RNA in situ) PMID:12595239; (TS20, RNA in situ) PMID:12595239
- Itga6 (integrin alpha 6): (TS20, immunohistochemistry) PMID:8937744; (TS16, immunohistochemistry) PMID:8937744
- Jag1 (jagged 1): (TS22, RNA in situ) PMID:31631837
- Jag2 (jagged 2): (TS22, RNA in situ) PMID:31631837; (TS21, RNA in situ) PMID:31631837; 1 more
- Kirrel1 (kirre like nephrin family adhesion molecule 1): (TS20, RNA in situ) PMID:22205279
- Krt5 (keratin 5): (TS26, immunohistochemistry) PMID:23028652
- Lepr (leptin receptor): (TS24, RNA in situ) PMID:10711499
- Macf1 (microtubule-actin crosslinking factor 1): (TS22, RNA in situ) PMID:10601340
- Mak (male germ cell-associated kinase): (TS26, RNA in situ) PMID:8359591
- Map7 (microtubule-associated protein 7): (TS26, RNA in situ) PMID:9745708
- Mecom (MDS1 and EVI1 complex locus): (TS20, RNA in situ) PMID:1893871
- Mlx (MAX-like protein X): (TS20, RNA in situ) PMID:10918583
- Mtus2 (microtubule associated tumor suppressor candidate 2): (TS20, RNA in situ) PMID:19806667
- Muc5b (mucin 5, subtype B, tracheobronchial): (TS28, knock-in reporter) PMID:28294161; (TS28, immunohistochemistry) PMID:28294161
- Myb (Myb proto-oncogene, transcription factor): (TS24, RNA in situ) PMID:8570177
- Mycn (Mycn proto-oncogene, bHLH transcription factor): (TS21, RNA in situ) PMID:7655079
- Nbn (nibrin): (TS22, RNA in situ) PMID:10915761
- Nfe2l2 (nuclear factor, erythroid derived 2, like 2): (TS24, RNA in situ) PMID:8943040
- Nkx2-1 (NK2 homeobox 1): (TS26, RNA in situ) PMID:17220277
- Nkx2-9 (NK2 homeobox 9): (TS28, knock-in reporter) PMID:17079460
- Nr6a1 (nuclear receptor subfamily 6, group A, member 1): (TS28, immunohistochemistry) PMID:19164181; (TS28, knock-in reporter) PMID:19164181
- Ostf1 (osteoclast stimulating factor 1): (TS28, knock-in reporter) PMID:28936620
- Pdgfa (platelet derived growth factor, alpha): (TS22, RNA in situ) PMID:1451656; (TS22, knock-in reporter) PMID:25166724; 1 more
- Phpt1 (phosphohistidine phosphatase 1): (TS28, immunohistochemistry) PMID:19396692
- Prkd3 (protein kinase D3): (TS21, immunohistochemistry) PMID:18439271; (TS20, immunohistochemistry) PMID:18439271
- Ptn (pleiotrophin): (TS21, immunohistochemistry) PMID:7867507; (TS22, immunohistochemistry) PMID:7867507
- Ptpn23 (protein tyrosine phosphatase, non-receptor type 23): (TS28, knock-in reporter) PMID:19378249
- Pygo2 (pygopus 2): (TS20, RNA in situ) PMID:15234002
- Rbp1 (retinol binding protein 1, cellular): (TS20, RNA in situ) PMID:1966045
- Robo1 (roundabout guidance receptor 1): (TS28, immunohistochemistry) PMID:12123796; (TS27, immunohistochemistry) PMID:12123796
- Rufy2 (RUN and FYVE domain-containing 2): (TS20, immunohistochemistry) PMID:11506704
- Runx1 (runt related transcription factor 1): (TS28, knock-in reporter) PMID:12811823
- Scgb1a1 (secretoglobin, family 1A, member 1): (TS27, immunohistochemistry) PMID:12123796; (TS26, immunohistochemistry) PMID:23028652
- Scgb3a1 (secretoglobin, family 3A, member 1): (TS28, RNA in situ) PMID:12406855
- Scgb3a2 (secretoglobin, family 3A, member 2): (TS27, RNA in situ) PMID:12406855; (TS26, RNA in situ) PMID:12406855
- Scx (scleraxis scleraxis bHLH transcription factor): (TS26, RNA in situ) PMID:17497702
- Shh (sonic hedgehog signaling molecule): (TS28, immunohistochemistry) PMID:11724907; (TS25, immunohistochemistry) PMID:11724907; 1 more
- Smarcad1 (SNF2 related chromatin remodeling ATPase with DExD box 1): (TS26, RNA in situ) PMID:1489724; (TS26, knock-in reporter) PMID:1489724
- Sod1 (superoxide dismutase 1, soluble): (TS24, immunohistochemistry) PMID:18716442
- Sox2 (SRY (sex determining region Y)-box 2): (TS24, RNA in situ) PMID:23028652
- Sox9 (SRY (sex determining region Y)-box 9): (TS20, RNA in situ) PMID:9119111
- Sp4 (trans-acting transcription factor 4): (TS20, RNA in situ) PMID:8660867
- Tac1 (tachykinin 1): (TS28, immunohistochemistry) PMID:16142452
- Tgfb1 (transforming growth factor, beta 1): (TS20, immunohistochemistry) PMID:9724050; (TS24, immunohistochemistry) PMID:9724050; 1 more
- Tgfb3 (transforming growth factor, beta 3): (TS23, RNA in situ) PMID:1723948
- Tgfbr1 (transforming growth factor, beta receptor I): (TS17, immunohistochemistry) PMID:9879710; (TS24, immunohistochemistry) PMID:9879710; 5 more
- Tgfbr2 (transforming growth factor, beta receptor II): (TS24, immunohistochemistry) PMID:9879710; (TS20, immunohistochemistry) PMID:9879710; 5 more
- Thbs1 (thrombospondin 1): (TS24, RNA in situ) PMID:8400410; (TS26, RNA in situ) PMID:8400410; 1 more
- Tia1 (cytotoxic granule-associated RNA binding protein 1): (TS26, RNA in situ) PMID:8759725; (TS22, RNA in situ) PMID:8759725; 1 more
- Timeless (timeless circadian clock 1): (TS26, immunohistochemistry) PMID:12950082
- Tmprss2 (transmembrane protease, serine 2): (TS28, RNA in situ) PMID:11169526
- Trmt1l (tRNA methyltransferase 1 like): (TS26, knock-in reporter) PMID:17198746
- Trp53 (transformation related protein 53): (TS22, RNA in situ) PMID:1821855
- Trp63 (transformation related protein 63): (TS28, immunohistochemistry) PMID:21438071
- Trpv1 (transient receptor potential cation channel, subfamily V, member 1): (TS28, immunohistochemistry) PMID:16142452
- Tubb4a (tubulin, beta 4A class IVA): (TS26, immunohistochemistry) PMID:11724907
- Tubb4b (tubulin, beta 4B class IVB): (TS26, immunohistochemistry) PMID:11724907
- Uchl1 (ubiquitin carboxy-terminal hydrolase L1): (TS22, immunohistochemistry) PMID:14562616
- Uri1 (URI1, prefoldin-like chaperone): (TS23, immunohistochemistry) PMID:9878255

Further genes annotated to more specific terms (96):
- Abcf1 (ATP-binding cassette, sub-family F member 1)
- Adamts15 (ADAM metallopeptidase with thrombospondin type 1 motif 15)
- Adgrf5 (adhesion G protein-coupled receptor F5)
- Ahr (aryl-hydrocarbon receptor)
- Alcam (activated leukocyte cell adhesion molecule)
- Aldh1a3 (aldehyde dehydrogenase family 1, subfamily A3)
- Amer1 (APC membrane recruitment 1)
- Atp1a1 (ATPase, Na+/K+ transporting, alpha 1 polypeptide)
- Bicc1 (BicC family RNA binding protein 1)
- Bmp4 (bone morphogenetic protein 4)
- Bmp7 (bone morphogenetic protein 7)
- Calca (calcitonin/calcitonin-related polypeptide, alpha)
- Cd2ap (CD2-associated protein)
- Cdkn1c (cyclin dependent kinase inhibitor 1C)
- Cebpa (CCAAT/enhancer binding protein alpha)
- Cebpd (CCAAT/enhancer binding protein delta)
- Cfap161 (cilia and flagella associated protein 161)
- Cftr (CF transmembrane conductance regulator)
- Col18a1 (collagen, type XVIII, alpha 1)
- Cyp2f2 (cytochrome P450, family 2, subfamily f, polypeptide 2)
- Dll1 (delta like canonical Notch ligand 1)
- Dll4 (delta like canonical Notch ligand 4)
- Dspp (dentin sialophosphoprotein)
- Epcam (epithelial cell adhesion molecule)
- Fam124b (family with sequence similarity 124, member B)
- Fosb (Fos B proto-oncogene, AP-1 transcription factor subunit)
- Foxa2 (forkhead box A2)
- Foxn4 (forkhead box N4)
- Foxp2 (forkhead box P2)
- Fus (fused in sarcoma)
- Gas1 (growth arrest specific 1)
- Gmnc (geminin coiled-coil domain containing)
- Gprc5a (G protein-coupled receptor, family C, group 5, member A)
- Gpx4 (glutathione peroxidase 4)
- Hoxa9 (homeobox A9)
- Hoxb5 (homeobox B5)
- Icam1 (intercellular adhesion molecule 1)
- Ifitm1 (interferon induced transmembrane protein 1)
- Igf1 (insulin-like growth factor 1)
- Igf1r (insulin-like growth factor I receptor)
- Igfbp4 (insulin-like growth factor binding protein 4)
- Igfbp5 (insulin-like growth factor binding protein 5)
- Irx1 (Iroquois homeobox 1)
- Irx2 (Iroquois homeobox 2)
- Ism1 (isthmin 1, angiogenesis inhibitor)
- Kdr (kinase insert domain protein receptor)
- Krit1 (KRIT1, ankyrin repeat containing)
- Krt8 (keratin 8)
- Lama1 (laminin, alpha 1)
- Lamc1 (laminin, gamma 1)
- Lamc2 (laminin, gamma 2)
- Lclat1 (lysocardiolipin acyltransferase 1)
- Map3k7 (mitogen-activated protein kinase kinase kinase 7)
- Mc1r (melanocortin 1 receptor)
- Mcidas (multiciliate differentiation and DNA synthesis associated cell cycle protein)
- Med1 (mediator complex subunit 1)
- Met (met proto-oncogene, receptor tyrosine kinase)
- Mki67 (antigen identified by monoclonal antibody Ki 67)
- Muc5ac (mucin 5, subtypes A and C, tracheobronchial/gastric)
- Ndrg2 (N-myc downstream regulated gene 2)
- Nid1 (nidogen 1)
- Notch1 (notch 1)
- Notch2 (notch 2)
- Npas1 (neuronal PAS domain protein 1)
- Nr2f2 (nuclear receptor subfamily 2, group F, member 2)
- Nrp2 (neuropilin 2)
- Pak1 (p21 (RAC1) activated kinase 1)
- Pdgfc (platelet-derived growth factor, C polypeptide)
- Plxna1 (plexin A1)
- Popdc1 (popeye domain cAMP effector 1)
- Rarb (retinoic acid receptor, beta)
- Reg3g (regenerating islet-derived 3 gamma)
- Sema3a (sema domain, immunoglobulin domain (Ig), short basic domain, secreted, (semaphorin) 3A)
- Sema3c (sema domain, immunoglobulin domain (Ig), short basic domain, secreted, (semaphorin) 3C)
- Sema3f (sema domain, immunoglobulin domain (Ig), short basic domain, secreted, (semaphorin) 3F)
- Sfi1 (Sfi1 homolog, spindle assembly associated (yeast))
- Sfta3 (surfactant associated 3)
- Sftpb (surfactant associated protein B)
- Sftpc (surfactant associated protein C)
- Sod2 (superoxide dismutase 2, mitochondrial)
- Spry2 (sprouty RTK signaling antagonist 2)
- Tdg (thymine DNA glycosylase)
- Tead3 (TEA domain family member 3)
- Tff3 (trefoil factor 3, intestinal)
- Thbd (thrombomodulin)
- Tnfrsf19 (tumor necrosis factor receptor superfamily, member 19)
- Trim37 (tripartite motif-containing 37)
- Ugt2b34 (UDP glucuronosyltransferase 2 family, polypeptide B34)
- Upk3a (uroplakin 3A)
- Vangl2 (VANGL planar cell polarity 2)
- Vasn (vasorin)
- Vwa2 (von Willebrand factor A domain containing 2)
- Wdr35 (WD repeat domain 35)
- Wls (wntless WNT ligand secretion mediator)
- Wnt7b (WNT family member 7B)
- Zeb1 (zinc finger E-box binding homeobox 1)

Structure: bronchus epithelium
Identifier: EMAPA:32691
Parent terms: is a respiratory system epithelium; part of bronchus
Child terms with annotated genes: main bronchus epithelium (41); lobar bronchus epithelium (101)
